Organism: Homo sapiens
Source: Harmonizome dataset COMPARTMENTS Text-mining Protein Localization Evidence Scores
Set type: cellular component
Association: protein-cellular component associations from automated text-mining of biomedical literature
Measurement: association by text-mining

Genes (356):
SUCLG2, GNAQ, ADCY2, RGS4, RGS2, GNB3, HBG2, RGS3, RHO, RGS16, RGS14, RGS8, ARHGEF1, RGS12, PDC, RIC8A, RGS5, GNAS, GNB5, RGS7, RGS6, RGS1, GRK2, PLEK, ARHGEF12,
PLCB2, RGS19, GPSM1, GNGT2, AKT1, GNAI2, GNA11, ADRB2, PDCL, RAC2, ARRB1, MCF2, RGS11, CDC42, RGS10, FNDC1, RGS18, RIC8B, ARHGEF25, GNG2, PIK3CG, GPSM3, MBTPS1, RGS20, GNA15,
SRC, GNGT1, GNAZ, RASD1, CCDC88A, GPR176, KCNJ3, ZHX2, RACK1, S1PR2, HRAS, RASD2, GNA13, RGS17, GNAT2, NGB, RASA1, RAP2B, TMTC1, S1PR1, F2R, RAC3, RAC1, NUCB1, FZD2,
PLEKHG2, LRPAP1, GNA12, ARRB2, GNG5, ACHE, RGS9, LGR4, GNB4, NME2, GNAT1, PLCB1, S1PR4, RAB1B, SRF, SAR1A, JUN, SUCLG1, PIK3CB, WDR26, ARF3, CHRM2, ADRA2A, EDN1, C5AR1,
GNB1, GNAO1, PTH, CHRM1, PREX2, CALM2, CALM3, CALM1, KNG1, GNG3, KCTD12, CDKN2A, LGR6, GNRHR, CGB1, CCDC88C, ITCH, PRB1, SMO, GPR68, KCNJ12, BTK, AGTR1, PLEKHA6, LPAR2,
NME3, FZD1, GRB2, GNAI3, NME4, RRAS2, ITK, GNG10, FRMPD1, PLCH1, CCR8, CD47, PLCB3, DNAJC14, INS, CXCL12, FYN, PLD2, MAPK8, FPR1, ARF1, CAV1, KCNJ5, S1PR5, AKAP13,
TRIM47, CGA, AKAP10, GNA14, KCNH3, REM1, HERC1, RGS22, GNAT3, RAP1B, NME1-NME2, LGR5, CYTH2, PAQR9, PIK3CA, TTC1, FLOT1, NPS, ADCY10, PLCG1, MGAM, DVL1, FOS, RSPO1, CLK2,
NMB, ARHGAP1, S1PR3, GSTA3, GSTA2, GSTA4, CHRM3, GSTA1, LYN, RAP2A, TXK, ARF6, PTH1R, PIK3R6, EDNRA, TULP2, CASR, PAFAH1B3, OPRM1, CCL13, PLCB4, RAP1A, PRKD1, SCTR, CSK,
ACKR5, GPR4, EYA2, SAG, CDC123, NME1, GNG11, PLD1, EGFR, GRP, TAS1R1, OR51E2, WNT3A, IGF1, PLA2G1B, PKD1, PAQR6, CXCR2, OPN5, HADHA, DRD2, TBXA2R, CXCR5, RASGRF1, CCR5,
GIPC2, INSR, SCGB2A2, PHPT1, CHRNG, FZD6, PAK1, GIPC1, LCK, UBXN11, SPHK1, RHEBL1, CCL1, GRK1, RARRES2, GNAI1, CAV3, E2F8, PTK2B, TRPM1, BMX, RAB8A, DVL3, AXIN1, PTGER1,
NGF, KCNN4, ADCYAP1, GPR6, RAB1A, PDE3B, CAPRIN2, NDUFB11, F2RL1, PGA3, PGA4, PTHLH, SYK, PAGE5, OXTR, PTGS2, NMBR, TNK2, CNR1, PDGFRB, GRM5, ARHGEF3, TRAF3, MICOS13, ICMT,
TAC1, CXCL8, PIK3CD, HNF4A, MYL2, STMN2, KLHL2, DECR1, PCLAF, KSR1, TAS1R3, BCL2L11, NOL3, RAB3A, PTGER3, PPP1R9B, CACNA1B, GLP2R, KCNJ14, PTGIR, GABBR1, GLI1, CXCR1, PAQR3, LIPI,
CCR1, RAP1GAP, CCR3, HADHB, RND1, NF1, RBPJL, ADCY5, ADGRG6, SYNE1, CFTR, RPS6KB1, MAPK3, GPSM2, PTGER4, CETN1, PLCH2, MIR27B, CCK, VNN2, TULP3, LTB4R, IRS1, PAK4, KLRB1,
WNT9B, CSF1, ATF6B, OPRL1, CREB1, FPR3, OPN4, STAT3, PROKR2, RAPGEF3, TSHR, LCP1, ZP3, YES1, GRPR, RPS6, NME7, RAB3B, PSMC6, CXCL11, DDI1, TMED2, LCMT1, MAP2K1, ATN1,
GLP1R, CAV2, ADCY6, SST, SEMA3D, ARHGEF18

Set: side of membrane
A cellular component consisting of one leaflet of a membrane bilayer and any proteins embedded or anchored in it or attached to its surface. (Gene Ontology, GO_0098552)
